TG(18:3(9Z,12Z,15Z)/20:5(5Z,8Z,11Z,14Z,17Z)/18:4(6Z,9Z,12Z,15Z))
Homo sapiens, Harmonizome dataset HMDB Metabolites of Enzymes

Link: http://www.hmdb.ca/metabolites/HMDB55331
Set type: metabolite
Association: protein-metabolite associations by manual literature curation
Measurement: association by literature curation

Genes (34):
APOC3, PNLIPRP2, MTTP, P4HB, APOB, CPT1A, CES1, MGLL, APOA5, DGAT1, LIPF, DGAT2, LIPG, APOE, PNLIPRP1, MOGAT3, LIPE, PNPLA3, LPL, PLB1, CPT2, MOGAT1, PNLIP, SLC27A1, CETP,
LIPC, APOA4, MOGAT2, LIPA, CPT1B, APOA1, PNPLA4, CD36, CEL
